Gene set: interface
Species: Homo sapiens
Database: Harmonizome dataset GeneRIF Biological Term Annotations
Set type: biological term
Association: gene-biological term associations from literature-supported statements describing functions of genes
Measurement: association by literature curation

Genes (443):
ABCB1, ABCC1, ACD, ACKR2, ACTA1, ACTR2, ACTR3, ACY1, ADM2, ADORA2A, ADORA3, ADRB1, ADRB2, AGTR1, AGTR2, AHSP, AKT1, ALB, ALOX5, ALPL, AMPH, ANKS1B, AOC1, APBB1, APOA1,
APOBEC3B, APOBEC3C, APOBEC3G, APOC1, APOE, APOH, APP, AQP1, AR, ARF1, ARF6, ARHGAP24, ARHGAP26, ARHGEF12, ARHGEF7, ASAP3, ATG14, ATL1, ATP6V0A2, ATP7B, B2M, B4GALT1, BAK1, BAX, BCAP31,
BCL2L1, BECN1, BID, BIRC2, BIRC5, BPIFA1, BRAF, BRCA1, BRD2, BSG, BUB1B, BUB3, C5AR1, C9, CALCRL, CAMP, CARD11, CASP3, CASP6, CASP8, CASP9, CCAR2, CCDC88A, CCL17, CCL2,
CCN2, CCNT1, CCR2, CD1D, CD209, CD28, CD40LG, CD46, CD47, CD59, CD69, CD81, CD82, CD86, CDC42SE2, CDH1, CDKN1A, CDX2, CENPF, CFH, CFTR, CGA, CHRNA4, CHRNA7, CHRNB2,
CHRNE, CKM, CLCA1, CLCN5, CLCNKA, CLDN5, CLINT1, CNOT1, CNOT8, CNR2, COL4A1, CORIN, CP, CPS1, CPSF6, CRYAB, CRYGD, CSF1, CSF2RA, CSF3R, CSH1, CSH2, CSNK2A1, CSTB, CTLA4,
CTNNB1, CTNND1, CTNND2, CUL5, CXCL10, CXCL12, CXCL8, CXCL9, CXCR1, CXCR2, CXCR3, CXCR4, CXCR6, DDR1, DEFA5, DKK3, DLD, DMC1, DMD, DNM1, DPP4, DRD2, DSG3, EDC3, EGFR,
EIF2AK2, ELK1, ENG, EP300, EPB41L3, ERBB2, ERBB3, ERCC1, ERCC4, ERN2, ESR1, ETF1, EXOC2, EXOC8, F10, FANCM, FASN, FCAR, FCGR3A, FCGRT, FCN1, FGA, FGF1, FGF10, FGF2,
FGF21, FGFR1, FLG, FN1, FOXO4, FOXP2, FURIN, G6PD, GABRA1, GABRB3, GADD45A, GARS1, GBF1, GDF15, GFM1, GGH, GH2, GHR, GJA1, GLRA1, GLRB, GLS, GNA13, GNAS, GNB1,
GNLY, GNRH1, GNRHR, GOLIM4, GPC4, GRIK2, GRK6, GSTA1, GSTP1, GSTT1, GTF2H5, GUCY2D, H1-0, HBA1, HBA2, HBB, HDAC3, HDAC4, HGF, HIF1AN, HLA-G, HMOX2, HNF1A, HPN, HRAS,
HRH1, HRH2, HSD11B1, HSF2, HSP90B1, HSPB6, HTRA1, HTT, HVCN1, IAPP, ICAM1, IDO1, IGF1, IGF2, IGFBP1, IGFBP2, IGH, IGHA1, IL11, IL12B, IL17A, IL24, IL6, IL7, IL7R,
IRF1, ITGA2B, ITGA4, ITGAL, ITGB2, ITGB3, ITGB7, JAK2, KCNB1, KCND2, KCNE1, KCNJ3, KCNMB1, KCNMB2, KCNQ1, KIF5B, KLK5, KLK7, KMO, KMT2A, KRAS, LAMA2, LAT, LCP2, LDLR,
LGALS1, LILRB1, LIPG, LRP1, LVRN, LYVE1, MAD1L1, MALT1, MAPK14, MAPKAPK2, MAVS, MDC1, MDM2, MDM4, ME1, ME3, MED12, MED19, MED26, MIF, MIF4GD, MMP13, MMP2, MMP25, MMP3,
MMP9, MRC1, MRC2, MTMR4, MYBPC3, NAMPT, NCOR2, NDC80, NECTIN1, NECTIN4, NEDD8, NHEJ1, NPM1, NPR1, NRP1, NSD1, NUDT21, NUP153, NUP50, OCLN, ORAI1, OSBP, OSBPL11, OSBPL9, PAK1,
PCSK5, PDHX, PIK3CB, PIK3R1, PIK3R6, PIR, PKD2, PLAC1, PLAU, PLEK, PLK1, PMM2, POMC, PPARG, PPIE, PPP2R1B, PRKAR1A, PRKCQ, PROZ, PSIP1, PTGS2, PTPN1, PTX3, RAB1B, RAB7A,
RACK1, RAMP1, RAMP2, RAMP3, RAN, RASSF5, RB1, RBBP5, RELA, REV1, RHOA, RNASE3, RPA2, RUNX1, RUNX1T1, RUNX2, S100B, SCAMP2, SCN2A, SEC23IP, SELL, SELP, SELPLG, SENP6, SERPINA10,
SETX, SF1, SF3B1, SFTPC, SGK1, SGTA, SLC26A4, SLC31A1, SLC37A4, SLC5A5, SLC6A3, SMARCAL1, SNCA, SNRPE, SNX9, SOD1, SOD2, SPRY2, STAT1, STATH, STEAP3, STMN1, SUMO2, SYT1, TAP1,
TAP2, TERT, TGFB1, TGM2, TJP1, TLR2, TLR4, TNFAIP6, TNPO3, TP53, TPI1, TPM1, TRAF6, TREX2, TRIB1, TSFM, TSHR, TSLP, TTR, TYMS, U2AF2, UBE2C, UBE2I, UBE2N, UBE2V2,
UBL4A, UVRAG, VAMP7, VAV1, VEGFA, VHL, VIP, VTN, VWF, WAS, WNT1, XPC, XPO1, XRCC4, YWHAQ, ZAP70, ZBTB17, ZNF326
